# PMC10532419__F3

Organism: Homo sapiens
Source: Harmonizome dataset PFOCR Pathway Figure Associations 2024
Set type: pathway
Association: protein-pathway associations extracted from figures in published literature
Measurement: association by literature curation

LOXL2 in Cancer: A Two-Decade Perspective (Pathway Figure Optical Character Recognition, )

Genes (9):
EGFL7, FOS, KDM4C, LOXL2, SP1, TRIM44, ZEB1, ZEB2, ZRANB1

Study: PMC10532419
Link: https://pfocr.wikipathways.org/figures/PMC10532419__F3.html
